Gene list: activation of JUN kinase activity (GO:0007257)
Species: Caenorhabditis elegans
Database: WormEnrichr library GO Biological Process AutoRIF
Set type: genes linked to the term through PubMed papers that mention both

Genes (14):
- aak-2 (5'-AMP-activated protein kinase catalytic subunit alpha-2)
- cbs-2 (Putative cystathionine beta-synthase cbs-2)
- cdf-1 (Cation diffusion facilitator family protein 1;Zinc transporter 1)
- daf-16 (Forkhead box protein O)
- daf-2 (Insulin-like receptor subunit beta;Protein kinase domain-containing protein;receptor protein-tyrosine kinase)
- daf-28 (uncharacterized protein)
- daf-7 (Dauer larva development regulatory growth factor daf-7)
- dkf-1 (Serine/threonine-protein kinase dkf-1)
- F46C5.9 (WD_REPEATS_REGION domain-containing protein)
- gck-3 (Germinal center kinase 3)
- ins-6 (putative insulin-like peptide beta-type 5)
- kgb-1 (GLH-binding kinase 1)
- mpk-1 (Mitogen-activated protein kinase mpk-1)
- ser-5 (G-protein coupled receptors family 1 profile domain-containing protein)
